Set: Familial Retinoblastoma
Species: Homo sapiens
Database: Enrichr library DisGeNET
Set type: genes associated with a disease
Resource: https://www.disgenet.org

Genes (12):
- TCHP (trichoplein keratin filament binding)
- LYPD4 (LY6/PLAUR domain containing 4)
- MYCN (MYCN proto-oncogene, bHLH transcription factor)
- MICE (MHC class I polypeptide-related sequence E (pseudogene))
- MDM2 (MDM2 proto-oncogene)
- RENBP (renin binding protein)
- RB1 (RB transcriptional corepressor 1)
- MDM4 (MDM4 regulator of p53)
- XRS (X-ray sensitivity)
- CGA (glycoprotein hormones, alpha polypeptide)
- ESD (esterase D)
- TSC1 (TSC complex subunit 1)
